Set: p0004
Species: Homo sapiens
Database: Harmonizome dataset GeneRIF Biological Term Annotations
Set type: biological term
Association: gene-biological term associations from literature-supported statements describing functions of genes
Measurement: association by literature curation

Genes (25):
- BCL2 (BCL2 apoptosis regulator)
- CLEC16A (C-type lectin domain containing 16A)
- EMP1 (epithelial membrane protein 1)
- CCKAR (cholecystokinin A receptor)
- GSTM3 (glutathione S-transferase mu 3)
- TGFB1 (transforming growth factor beta 1)
- CYP1A1 (cytochrome P450 family 1 subfamily A member 1)
- PITX3 (paired like homeodomain 3)
- BMPR1B (bone morphogenetic protein receptor type 1B)
- CYP4F2 (cytochrome P450 family 4 subfamily F member 2)
- PPP1R1B (protein phosphatase 1 regulatory inhibitor subunit 1B)
- CDKN2B (cyclin dependent kinase inhibitor 2B)
- TERT (telomerase reverse transcriptase)
- SOX4 (SRY-box transcription factor 4)
- CD14 (CD14 molecule)
- ERCC1 (ERCC excision repair 1, endonuclease non-catalytic subunit)
- PGR (progesterone receptor)
- CCKBR (cholecystokinin B receptor)
- ATM (ATM serine/threonine kinase)
- VKORC1 (vitamin K epoxide reductase complex subunit 1)
- CCL3L1 (C-C motif chemokine ligand 3 like 1)
- MYC (MYC proto-oncogene, bHLH transcription factor)
- GAL (galanin and GMAP prepropeptide)
- BRCA1 (BRCA1 DNA repair associated)
- CYP2C9 (cytochrome P450 family 2 subfamily C member 9)
